polycystin complex
Macaca mulatta, Gene Ontology annotations

A stable heterodimeric complex composed of polycystin-1 and polycystin-2.

Identifier: GO:0002133
Parent terms: is a protein-containing complex
Aspect: cellular component
Evidence codes: IEA electronic annotation

Genes annotated directly (2):
- PKD1 (polycystin 1, transient receptor potential channel interacting): part of, IEA
- PKD2 (polycystin 2, transient receptor potential cation channel): part of, IEA
